Organism: Rattus norvegicus
Source: miEAA, GO Annotations indirect mature

microRNAs (1):
rno-miR-17-5p

microRNA set: oncostatin-M receptor activity (GO:0004924)
